Organism: Homo sapiens
Source: Harmonizome dataset DisGeNET Gene-Disease Associations
Set type: disease
Association: gene-disease associations curated from genetic association studies
Measurement: genetic association by data aggregation from genome-wide association and other genetic association studies

Genes (53):
AP3B1, BACE1, CABIN1, CLCN7, CSF2, CXCL11, DCT, DKK1, EPG5, FGL1, FIG4, FSCN1, GABRB3, GLI3, GPR143, HDAC5, HPS1, HPS3, HPS5, LAMC2, LTBR, MC1R, MITF, MLANA, MLPH,
MTOR, MYO5A, NFKB1, OCA2, PIKFYVE, PLXNA2, POFUT1, POMC, RAB27A, RAB38, RANBP2, RHOA, RPE, RTL1, SASH1, SLC24A5, SLC45A2, SOX10, TCOF1, TNF, TNFSF14, TP53, TYR, TYRP1, UBE3A,
UROD, VAC14, ZEB2

Gene set: Albinoidism, Oculocutaneous, Autosomal Dominant
Link: https://www.disgenet.org/browser/0/1/0/C1876214
